# Reticular dysgenesis

Organism: Homo sapiens
Source: Enrichr library Rare Diseases AutoRIF ARCHS4 Predictions
Set type: genes associated with a disease
Resource: https://amp.pharm.mssm.edu/geneshot/

Genes (200):
ABCA7 ACAP1 ADA2 ADAM8 ADCY7 ADGRE5 AKNA ANXA11 AOAH APBB1IP APOBR ARAP1 ARHGAP25 ARHGAP27 ARHGAP30 ARHGAP4 ARHGAP45 ARHGAP9 ARHGDIB ARHGEF1 ARID5A ARPC1B ARRB2 ATP2A3 BCL3
BTK CARMIL2 CCDC69 CCDC88B CCDC88C CCND3 CD37 CD3E CD4 CD48 CD53 CD6 CD74 CDC42SE1 CNPY3 CORO1A CORO7 CRTC2 CSK CTDSP1 CYBA CYBC1 CYTH1 CYTH4 DEF6
DENND1C DENND4B DOCK2 DOCK8 DOK2 DOK3 DPEP2 EFHD2 EHBP1L1 ELF4 EML3 FAM78A FBRS FERMT3 FGD3 FGR FMNL1 FNBP1 GAK GBP2 GMFG GMIP GNAI2 GPSM3 GRK2
GRK6 GSTK1 HCK HCLS1 HLA-A HLA-B HLA-DRB1 HLA-E ICAM3 IKZF1 IL10RA IL16 IL17RA IL6R INPP5D IRF1 IRF5 IRF9 ITGAL ITGAX JAK3 KCNAB2 KLF13 LAPTM5 LCP1
LCP2 LGALS9 LILRB2 LIMD2 LPXN LRCH4 LSP1 LYN MAN2B1 MAP4K1 MGAT1 MOB3A MYD88 MYO1F MYO1G MYO9B NBEAL2 NCF4 NCKAP1L NFKB2 NLRC5 NOP53 NRROS OSCAR P2RY8
PARP10 PARVG PBXIP1 PIK3CD PIK3CG PIK3R5 PILRA PIM3 PLCB2 PLEKHO2 PPM1M PPP1R18 PPP6R1 PRKCD PRKCH PSD4 PSMB10 PSTPIP1 PTK2B PTPN6 RAC2 RAPGEF1 RASAL3 RASGRP2 RASSF5
RCSD1 RELB RELT RGS14 RHOG RIN3 RNF166 RPS6KA1 RUNX3 SASH3 SBNO2 SELPLG SH3BP1 SHKBP1 SIPA1 SMAP2 SPI1 SPN STAT5A STAT5B STAT6 STX11 STXBP2 SUN2 SYK
TAGAP TAP1 TBC1D10C TBXAS1 TCIRG1 TFEB TGFB1 THEMIS2 TMC6 TMC8 TNFRSF14 TNFRSF1B TRABD TRAF3IP3 TYK2 UBA7 UBALD2 UNC13D UNC93B1 VASP VAV1 VSIR WAS WIPF1 ZAP70
